Set: Plasminogen activator inhibitor type 1 deficiency
Species: Homo sapiens
Database: Enrichr library Rare Diseases AutoRIF Gene Lists
Set type: genes associated with a disease
Resource: https://amp.pharm.mssm.edu/geneshot/

Genes (262):
ABCC8, ACACA, ACE, ADAMTS13, ADAMTS17, ADIPOQ, ADM, ADORA2A, AHR, ANG, ANGPT1, ANGPTL4, ANKRD1, ANXA2, APC, APOB, APOE, APP, ARG1, ARNT, ATF3, ATG12, ATM, BAD, BAX,
BCL2L1, BDNF, BIK, BMP6, BOK, BTG3, C3, C4B, CA2, CAD, CASP3, CASP9, CAST, CAV1, CBLIF, CBS, CCL2, CCL3, CCL4, CCN2, CCR2, CCR5, CD14, CD163, CD34,
CD36, CD4, CD46, CD68, CDH1, CDKN1A, CDKN1B, CEBPA, CEBPD, COL1A2, COL3A1, CORT, CRP, CSF3R, CTLA4, CXCL1, CXCL2, CXCL9, CXCR4, CYBB, CYP11B2, CYP1A1, CYP1B1, DCN, DCT,
DDIT3, EBP, ECD, EGF, EGFR, EGR1, ENTPD1, EPO, ETS2, F12, F2, FAS, FASLG, FASN, FGF1, FGF2, FGF21, FGF23, FGFBP1, FGR, FOS, FOXP3, FURIN, FYN, GALT,
GAPDH, GCLM, GFAP, GLP1R, HBA1, HBM, HEBP1, HGF, HIF1A, HMOX1, HP, HSF1, HSPD1, ICAM1, IFNG, IGF2R, IGFBP3, IL10, IL13, IL6, IRAK2, IRS1, IRS2, JAG1, KL,
KLF6, KRT19, KY, LBP, LDLR, LIPE, LOX, LOXL1, LPL, LRP1, LYN, M6PR, MAP2K1, MAPK1, MDK, MEST, MIP, MMP13, MMP2, MMP3, MMP9, MMUT, MOK, MPEG1, MPO,
MRC2, MT3, MTHFR, MTR, MTRR, MVP, MYC, MYD88, NFE2L2, NFIC, NODAL, NOS2, NOS3, NOX4, PARP1, PCNA, PDGFB, PI16, PI3, PLAUR, PLG, PLIN1, PNPLA2, POLI, POLL,
POMC, POU5F1, PRDX1, PRDX3, PRDX5, PROCR, PRRX1, PTEN, PTGS2, PTP4A1, PTPN1, RELA, REN, RETN, RGS2, RHO, RHOA, RIPK2, ROCK1, RUNX2, S100A10, S100A4, SCX, SERP1, SERPINA5,
SERPINB2, SERPINE1, SERPINE2, SERPING1, SETD7, SHB, SIRT1, SIRT6, SKIL, SLA, SLC2A4, SMAD1, SMAD2, SMAD3, SMAD6, SMAD7, SNAI2, SOCS1, SORL1, SOX2, SPHK2, SPINT2, SPP1, SRC, SREBF1,
STAT1, STAT3, STAT4, STAT6, STH, SYK, TAB1, TAGLN, TAT, TCF3, TERT, TF, TFPI, TG, TGFB1, TGFBI, TGFBR2, THBS1, TIMP1, TIMP2, TIMP4, TJP1, TLR2, TLR4, TNF,
TNFRSF18, TNN, TSLP, TTPA, TYK2, UCP1, UCP2, VDR, VIM, VTN, VWF, XIAP
